Organism: Homo sapiens
Source: DisGeNET, all sources
Class: Disease or Syndrome

Score 0.1 to 0.3 (1):
ATP2A1

Score below 0.1, mostly text-mined (5):
CAPN1, EIF4EBP1, PRKAA1, PRKAA2, PRKAB1

Disease: Alcohol myopathy
UMLS: C0270985
